# WP_CANONICAL_NF_KB_PATHWAY

Organism: Homo sapiens
Source: MSigDB 2026.2.Hs, WikiPathways

Canonical NF kB pathway

Members (8):
NFKBIA, CHUK, REL, NFKB1, IKBKB, RELA, IKBKG, NFKBIE

Exact source: WP4562
